Organism: Mus musculus
Source: miEAA, miRBase Seed family mature

microRNAs (1):
mmu-miR-1839-5p

microRNA set: AGGUAGA
